Disease: Fanconi anemia complementation group C
Species: Xenopus laevis
Database: Alliance of Genome Resources disease annotations
Description: A Fanconi anemia that has material basis in homozygous or compound heterozygous mutation in the FANCC gene on chromosome 9q22.
Identifier: DOID:0111087
Synonyms: FA3; FAC; FACC; FANCC; FANCONI ANEMIA, GROUP C; FANCONI PANCYTOPENIA, TYPE 3
Parent terms: is a autosomal recessive disease; is a Fanconi anemia
Evidence codes: IEA electronic annotation

Associated genes (1):
- fancc.L (FA complementation group C L homeolog): implicated via orthology, IEA based on FANCC (Hsa)
